Organism: Homo sapiens
Source: Enrichr library DepMap CRISPR GeneDependency CellLines 2023
Set type: genes whose CRISPR knockout reduces the fitness of a cancer cell line
Resource: https://depmap.org/

Genes (408):
OR1E2, ANKRD65, DPY30, FOXK1, HSPA6, STRIP1, USP32, HK2, DNLZ, SDF2L1, MMGT1, H3C4, TSC2, CFAP68, DPM3, C9orf78, IKBKB, WASHC3, KCTD10, EXOC8, RFK, SEPSECS, LRP8, NME2, TADA3,
POU2AF2, IRF4, CEP350, TRAF2, IGLL1, KRTCAP2, CDK6, TSC22D2, MED24, CDK2AP1, ERN1, LCE3A, SEC62, SPATA31A3, IRS1, SETDB1, KIAA1143, CPD, ZNF687, ACSL4, DET1, UBE2V1, VPS54, CYC1, AKIRIN1,
INHBE, GNA11, EIF5B, DMXL1, EXTL2, PLCB3, YME1L1, ADRM1, EPC1, USP24, MIIP, KRAS, COASY, CBX1, NAMPT, DOLPP1, YWHAQ, MICOS13, EHMT2, RBM12, CCDC43, CRAMP1, GPAT4, SLF2, AUP1,
BTAF1, HSP90AB1, GCSH, XAGE3, STIP1, PRAMEF20, CXCL2, TAF1D, RAB10, PIM2, TOX4, KIF22, CLPP, ALG12, PTCD1, PAFAH1B3, PTBP1, DDI2, ARID2, RELB, ALG8, RNF103, SPAG5, CARM1, KIAA2013,
CLK2, COMMD8, GET4, RPRD1B, YLPM1, ARL4D, CAND1, OR6C6, MED10, SUPT20H, RAB6A, SLC25A38, SLC35B2, LSM12, SPTSSA, FARS2, POT1, VPS53, IDH3A, WASHC2C, TAX1BP3, INTS10, NIPBL, FURIN, VOPP1,
STX4, GNA13, UBE2Q1, PFAS, ASCC3, MTX3, LAMTOR1, ELOVL1, NFE2L3, FPGS, UBE2G2, AASDHPPT, ATF6B, BOLA3, LRRC37A2, GOLGA8N, CAB39, COQ2, HEMK2, SMS, COX5B, NUDT16L1, ARMC10, PLEKHM1, ANKRA2,
LAMTOR4, ARHGAP1, ASPM, TEKT4, ANKRD49, ISYNA1, STN1, CNPY2, TUBE1, CTC1, UMPS, DUOXA1, TADA2A, POU2AF3, PAXIP1, RABIF, STK11, TRAPPC2L, KDM5C, VPS29, ATIC, PEDS1, KDM8, NASP, SPNS1,
HEATR6, OR1D5, MEX3A, DPH2, NMNAT1, C17orf58, SQLE, NFKB1, MANF, PNKP, TCF3, PYM1, TMEM167A, UNC50, ZMYND8, TTYH2, ARID1A, MTA2, NR2C2, LLPH, MIOS, OR5F1, GOLGA6B, DNAJB11, MDM2,
ECHDC2, SLC3A2, UBE4B, LDB1, ACTR3C, ITPK1, SLC4A7, KRTAP17-1, STXBP3, FAF2, ZFP36L2, COP1, WDR44, ZC3H4, IPMK, GART, WAPL, LIAS, UBALD2, ALG5, INTS14, FAAP20, COX6B1, AP3B1, DPM1,
SSBP3, PMM2, TAF13, TACC3, NFKB2, CCDC87, EMC1, DMRTC2, H2AC8, PPCS, ALG3, FOSL1, BAP1, LST1, XPR1, ADSS2, IGF1R, ENDOG, PGM3, DROSHA, FDFT1, HAPLN2, PEX1, RAB7A, PTAR1,
AQP7, ALG9, ZNF217, SP3, PPP6C, MEAF6, SDHB, CERT1, PAGR1, MTHFD1, TADA2B, KHSRP, KRTAP4-8, ATP1B3, LAYN, PRDM1, UBE2K, RHOA, TMX2, FLVCR1, SLC25A1, KRT10, ZNF658, TAF11, VMA21,
HNRNPA1, DNAJA1, CASC3, SYNJ1, CSTF2, HYDIN, FHOD1, SEPHS2, GOLGA8R, MED23, AMY2A, GET1, MED19, COG7, CTAGE9, DRAP1, UQCRQ, MBLAC1, ATXN7L3, SH3GL1, CEP43, DRG1, CYB5B, CIRSR, KRTAP5-3,
ARHGAP45, PTMS, FAM50A, PIK3CA, ATP5MG, USP17L10, TDG, HERPUD1, PSMG1, RRAGA, ALG10B, RANBP1, IMMT, ATP2C1, TPM2, PPIH, PER3, MYB, AQP6, EMC4, RICTOR, COXFA4, SDF2, DHODH, USE1,
IP6K3, ELOF1, MRPS15, BLTP2, SDHA, KRTAP5-1, PRAMEF14, ATP5MC2, DICER1, TEDC2, MICOS10, CSH2, TMEM41B, BRAP, PDZK1, SSX5, MARCHF5, USP18, SCNM1, CCND2, VPS52, CPAMD8, ZNF417, CERS2, FEM1B,
TRAPPC13, STAG2, POU2AF1, AKT2, TMEM178A, TAF5L, IPPK, ERAL1, KPNA2, CBFB, LIPT1, BET1, UBE2J2, PHF12, PNPLA6, DLST, METTL15, CHUK, ARID3A, GMNN, AK2, MAP2K2, MEF2C, ATXN2L, ARMH3,
ARSB, ZNF91, ACACA, DERL1, RGP1, KMT2D, ZNF296, EP300, CKS2, EEFSEC, TSEN34, BLOC1S3, L3MBTL1, TADA1, TAFAZZIN, UGP2, BATF3, DPM2, NUP37, XRCC2, CDCA3, LMNB1, ZDHHC11, PRDX2, RARS2,
GTF2H5, COMMD6, COG4, CAD, H2BC10, TAF6L, MARCHF6, GOLGA6L6

Gene set: AMO-1
